Organism: Homo sapiens
Source: MSigDB 2026.2.Hs, Human Phenotype Ontology

Members (604):
GABRB3, TRAPPC14, SATB2, BRCA2, FBXO11, MICU1, NPAT, KIF14, ADH5, RHOBTB2, DCDC2, GAMT, NLGN1, MAB21L1, PWAR1, HAL, GTF2IRD1, TBC1D24, POLA1, MLH1, AP2M1, P2RY11, ARID1B, GLI2, TGIF1,
GALC, ADAT3, NBN, HEPACAM, MAPK10, CHD2, RPS20, SPRED1, FGFR3, SRCAP, PHF21A, SGSM3, USP7, AGO1, MED13, ANKRD17, NFIA, SHH, MED13L, TCF20, NAGLU, GLDC, KICS2, GAS1, NODAL,
SLITRK2, JKAMP, WAC, TBX2, NEUROD2, DTNA, NUS1, HSPG2, UNC13A, TMCO1, ATP9A, CACNA1E, CDKN1C, CYFIP2, GTF3C3, FKBP6, GABRA1, AP3B2, HNRNPH2, ABCD1, SCN3A, SYNJ1, CLIP2, PMS2, YWHAG,
DMXL2, MSL2, SPEN, HNRNPK, ACY1, CRKL, AHDC1, PHIP, SOX6, NIPBL, KMT2A, NSD1, ALKBH8, CIC, TNPO2, CRIPTO, GNAQ, CYP27A1, DNAJC12, UFD1, PLCH1, BSCL2, GNB5, MSH2, VPS37D,
TRIO, SMC1A, FLCN, NBEA, ATR, CABP4, GNAO1, HERC2, CASK, FAM177A1, NCF1, ALDH5A1, DLG3, HCN1, CDKL5, CDC42BPB, CACNA1C, IQSEC1, FBXO28, OTC, BAP1, NSUN6, CHRNB2, HPD, SHROOM4,
HGSNAT, GTF2I, TSC2, PPP2CA, LIMK1, BCORL1, HIRA, CREBBP, NFIB, UBA5, PARS2, GRM7, MMADHC, GRIN1, HDAC8, SNORD116-1, KCNA2, PRNP, STXBP1, TRIM8, DLL1, SETBP1, LMAN2L, RPL17, TNIK,
POGZ, GRIN2D, MBD5, ARID1A, RSRC1, MAGEL2, GP1BB, GNS, MED12L, SCN8A, SMARCB1, CAPRIN1, CLCN3, EHMT1, GALT, SHANK3, SPG7, SOX5, GABBR2, NKX2-1, HTT, RNU2-2, AUTS2, DDB1, CDK19,
SPR, UPF3B, CDON, FRMPD4, PDZD8, CLTC, CHRNA4, ADSL, TAOK1, CHD8, BAZ1B, SLC6A19, DYNC1I2, PPFIA3, SRPX2, ARPC4, DHTKD1, TUBB3, DPYS, GABRG2, SLC1A4, GATA4, MYT1L, SNORD115-1, CTSH,
NR2F1, KDM3B, ANK3, PNP, TUBB2B, SLITRK1, TKT, NECAP1, STS, ZFX, LRRC7, ATP6V0A1, SLC6A1, SIX3, AP1G1, NOTCH3, KCNH5, HOXA2, CNKSR2, PACS2, ZNF365, UFSP2, PRKD1, PNKP, BMPR1A,
PPP3CA, SLC4A10, CHD5, FANCL, GNB1, ODC1, FGFR1, MANBA, IL1RAPL1, BCAP31, KANSL1, SZT2, YY1, PRKAR1B, ARVCF, TRAPPC9, SMARCA2, SRRM2, TNRC6B, ZBTB20, SLC6A8, SCN2A, TBCB, NTRK2, CHKA,
RIC1, CDK8, KDM6B, SLC6A11, KRAS, XPO1, ANAPC1, KAT5, PTCH1, PPP2R5C, JRK, ZNF292, DENND5A, CSNK2A1, SUPT16H, SMARCC2, PLA2G6, IGF1, KDM2B, METTL27, PPM1D, PWRN1, CCBE1, UGGT1, PUF60,
NDP, DNM1, CELF2, PSMB1, ATP1A2, PRKCG, NIPA1, IGF2, H4C5, NTRK1, WBP4, HIVEP2, RUSC2, SPTBN1, ATP1A1, TBL2, TTI1, NKAP, SYNGAP1, CNTNAP2, ATP6V1A, DISP1, ATP10A, OPHN1, SIN3A,
MTOR, NAV3, SLC7A6OS, TET3, THRB, SMARCD1, NOP56, CDH11, CSGALNACT1, INPP5E, KCNT1, PIK3CA, UBR5, SMAD4, STIL, WBP11, CHEK2, MED12, CHRNA2, DEPDC5, RAI1, ASPM, NSDHL, GRIA1, CHD3,
HDAC4, SIK1, CACNA1H, FLI1, GABRA5, TBL1X, DHDDS, PIEZO2, PDGFRB, CDH2, PPP2R1A, SLF2, GABBR1, DNAJC21, ASL, GRIN2A, EPCAM, ARG1, KDM4B, MSH6, CAMTA1, LNPK, CACHD1, VPS13A, EEF1A2,
FGF8, HLA-DQB1, BCR, TBX1, NFIX, PRR12, PTEN, FMR1, PIGP, PCNT, PIGQ, WSB2, GLUD1, OCRL, SLC2A1, GABRB2, LGI1, MED16, SCN1B, KIF15, DPF2, GBA1, PDE4D, DMPK, SIM1,
TLK2, CC2D1A, TRAK1, CUL3, TANC2, SLC1A2, GCSH, YME1L1, PCGF2, KCNK9, SGSH, PCDH19, SOX11, TAF6, PAH, MECP2, RAC1, PUS7, RNU5B-1, ADGRL1, GLRA2, KPNA3, SCN1A, ZIC2, DRD5,
SEC24C, TMEM147, TIAM1, BBS2, POLD1, DRD4, HDC, GNE, TSHR, AQP4, CORO1A, TMEM67, H3-3A, WDR83OS, BRD4, STEEP1, SHMT2, KMT5B, TGFBR2, AASS, SEMA4A, CUX2, CRBN, KCNB1, REL,
KDM5C, DPYD, GRIK2, KCNA1, NTNG2, FOXG1, SLC13A5, RFX7, UBAP2L, CHRNA7, TUBA1A, KAT8, HMGA2, PLAG1, DPH1, LAMP2, KCNN2, CHD7, ZDHHC9, ASH1L, AARS1, ZMIZ1, HUWE1, DALRD3, NSD2,
ARID2, CUL4B, DHCR7, EIF4A2, MADD, ATM, BCL11A, GON4L, RERE, HNRNPR, PDCD6IP, KCNC2, NAA60, ARX, IFNG, UBTF, HCRT, SLC38A3, WDR62, CASP2, MAP1B, LGI3, FOXH1, DYRK1A, ZMYM3,
BAIAP2, JARID2, NIPA2, MAU2, CPLX1, NAA15, SLC25A13, ATP1A3, CRH, FZR1, SLC25A22, SMPD1, DYM, AGO2, BUD23, TBC1D23, NPAP1, MLXIPL, UBE4A, ELN, ATRX, FOXP1, FANCD2, SLC9A7, KIF11,
EBP, OCA2, UBE3C, YWHAZ, DPH2, FGD1, UQCC2, MRPL39, PTCHD1, EIF2AK1, MID2, NEXMIF, POLE, PRODH, FGF12, UBE3A, FRYL, ATXN7L3, RREB1, KCNK3, TIMM8A, FOXP2, TNFSF4, MARK2, SMC3,
APC2, STX1A, ALG14, ZMYM2, PAK3, NF1, MOG, RAB39B, STAG2, TUBG1, LHCGR, AFF2, TTI2, GTF2IRD2, EIF4H, PIDD1, RPS6KC1, TMEM222, DNAJC30, EP300, TAF1, ACTL6B, GABRA2, KLHL20, SMARCE1,
PMS1, SPTAN1, MDGA2, CDK10, TSHB, PANK2, KMT2B, HLA-DRB1, KCNA4, SH3KBP1, CTCF, MUTYH, JMJD1C, ELFN1, CLCN4, ADNP, SCAPER, RAD21, SMARCA4, SNRPN, COMT, EBF3, ANKRD11, TRIP12, AMOTL1,
SMC5, MAPK1, TPH2, TSC1, IVD, CACNA1A, SH2B1, SHOC2, SOX4, SEMA3E, SLC32A1, MKRN3, MCTP2, DPP6, CACNA1B, FERRY3, BCKDK, RFC2, GATAD2B, ZSWIM6, ASCC3, DDX3X, PPP1R12A, SLC25A36, CACNA2D1,
PPP1R21, FLG, TMEM270, CARS1

Set: HP_HYPERACTIVITY
Hyperactivity. Hyperactivity is a condition characterized by constant and unusually high levels of activity, even in situations where it is deemed inappropriate. []
Exact source: HP:0000752
